# Ventricular Arrhythmia

Organism: Homo sapiens
Source: Harmonizome dataset DisGeNET Gene-Disease Associations
Set type: disease
Association: gene-disease associations curated from genetic association studies
Measurement: genetic association by data aggregation from genome-wide association and other genetic association studies

Genes (164):
TMEM43, GNB3, KCNA2, CDH23, IL17A, IGF1, RYR2, EPHB2, KCNJ11, AKT1, NPPC, PDE4D, HMGB1, HDAC2, SF3B1, BCL2, PPRC1, TLR4, LAMA2, SGK1, KCNK17, KCNE5, TET2, MPO, PDE4B,
CALR, TNNI3, KLF4, PIK3CD, SSRP1, PIK3CB, RRM2B, NPPB, POLR3E, AIP, CASQ2, ITGB2, IL1RN, NOS1AP, HGF, TNNT2, FLNA, YWHAE, TPM1, POLG, MET, DSC2, IDS, AGTR1, SCN10A,
CAVIN1, LMNA, ADRB2, GYG1, DSP, HCN4, TRPV1, CES2, RAPGEF3, DTNA, CD34, HLA-C, LAD1, ADAM17, NGF, SOCS1, AGT, PIK3CA, MYH7, CHRM3, TWNK, RYR1, F3, ASXL1, CALCR,
CACNA1C, PPARGC1B, AVP, ACE, TRDN, MAPKAP1, PLN, F2R, HCN2, KCNH2, FLNC, ADM2, ZNF174, TRPM4, SLC25A4, CAV3, MICOS13, HRC, TRIM72, TGFB3, LEP, PDE5A, NR3C2, DLD, CYP2D6,
KCNIP2, CRP, NKX2-5, ANK2, TSPO, ASPRV1, KCNJ2, CYP19A1, KCNQ1, MVP, PKP2, IL1B, MAPK1, SRI, KCNE2, JUP, NRG1, PIK3CG, TTN, EDN1, MARCHF1, NFATC1, ATM, TMEM11, PAFAH1B1,
IL6, SLC6A8, TGFBR2, PRKAA2, TH, GLP1R, CASP1, MMP9, SLC33A1, MPI, SCN5A, TSC2, SCD, EFS, CAMK2G, DSG2, POLG2, SEMA3A, GJA5, FANCC, MME, KCNE1, ADRB1, ATP2A2, ABCC9,
GJA1, CAMK2B, UCP2, PMM2, ADAMTS13, CLEC4E, PPARG, MYBPC3, CLN3, FBN1, MAPK14, ACTB, TGFB1, RBM20

Link: https://www.disgenet.org/browser/0/1/0/C0085612
